Organism: Homo sapiens
Source: miEAA, miRWalk GO mature

microRNAs (62):
hsa-miR-204-5p, hsa-let-7e-5p, hsa-miR-195-5p, hsa-miR-93-3p, hsa-miR-34a-5p, hsa-miR-143-3p, hsa-miR-30c-5p, hsa-miR-497-5p, hsa-miR-652-3p, hsa-miR-98-5p, hsa-miR-7-5p, hsa-miR-140-5p, hsa-miR-590-3p, hsa-miR-92b-3p, hsa-miR-99a-5p, hsa-miR-215-5p, hsa-miR-221-3p, hsa-let-7d-5p, hsa-let-7c-5p, hsa-let-7b-5p, hsa-miR-138-5p, hsa-miR-193b-3p, hsa-miR-142-3p, hsa-miR-32-5p, hsa-miR-340-5p,
hsa-miR-155-5p, hsa-miR-200b-3p, hsa-miR-744-5p, hsa-miR-101-3p, hsa-miR-9-5p, hsa-miR-125b-5p, hsa-miR-218-5p, hsa-miR-10a-5p, hsa-miR-615-3p, hsa-miR-26a-5p, hsa-miR-106b-5p, hsa-miR-192-5p, hsa-miR-335-5p, hsa-miR-149-5p, hsa-miR-16-5p, hsa-miR-24-3p, hsa-miR-31-5p, hsa-miR-122-5p, hsa-miR-145-5p, hsa-miR-196a-5p, hsa-miR-133a-3p, hsa-miR-424-5p, hsa-miR-484, hsa-miR-125a-5p, hsa-miR-128-3p,
hsa-miR-194-5p, hsa-miR-17-3p, hsa-miR-21-5p, hsa-miR-181a-5p, hsa-miR-222-3p, hsa-miR-193a-3p, hsa-let-7c, hsa-miR-208a-3p, hsa-miR-133b, hsa-miR-30a-5p, hsa-miR-92a-3p, hsa-miR-1-3p

microRNA set: GO0048870 cell motility
